Mesenchyme, Intestine
Homo sapiens, singleCellBase

Papers: Mapping Development of the Human Intestinal Niche at Single-Cell Resolution
Tissue: Intestine

Markers, PMID 33278341 (6):
COL1A2, COL1A1, TAGLN, MYLK, DCN, ACTA2
